breast cancer
Saccharomyces cerevisiae S288C, Alliance of Genome Resources disease annotations

An organ system cancer that originates in the mammary gland.

Identifier: DOID:1612
Synonyms: BRCATA; breast malignant neoplasms; breast malignant tumor; breast malignant tumors; cancer of breast; malignant neoplasm breast
Parent terms: is a organ system cancer; is a Breast Neoplasms
Child terms with annotated genes: female breast cancer (3); HER2 negative breast cancer (2); hormone receptor-negative breast cancer (5); male breast cancer (1); breast carcinoma (56)
Evidence codes: IEA electronic annotation; IMP mutant phenotype; ISS sequence or structural similarity

Associated genes (116):
- ADE13 (adenylosuccinase ADE13): marker via orthology, IEA based on Adsl (Rno); IEA based on ADSL (Hsa)
- AIM33 (cytochrome-b5 reductase): implicated via orthology, IEA based on CYB5R3 (Hsa)
- ASF1 (nucleosome assembly factor ASF1): marker via orthology, IEA based on ASF1B (Hsa)
- ATP6 (F1F0 ATP synthase subunit a): implicated, IMP PMID:28986220; ISS based on MT-ATP6 (Hsa) PMID:28986220
- BCK1 (mitogen-activated protein kinase kinase kinase BCK1): marker via orthology, IEA based on MAP3K8 (Hsa)
- BRE1 (E3 ubiquitin-protein ligase BRE1): implicated via orthology, IEA based on RNF20 (Hsa)
- CAK1 (cyclin-dependent protein kinase-activating kinase CAK1): marker via orthology, IEA based on CDK4 (Hsa)
- CBR1 (cytochrome-b5 reductase): implicated via orthology, IEA based on CYB5R3 (Hsa)
- CDC15 (serine/threonine protein kinase CDC15): implicated via orthology, IEA based on MAP3K1 (Hsa) | marker via orthology, IEA based on MAP3K1 (Hsa)
- CDC28 (cyclin-dependent serine/threonine-protein kinase CDC28): marker via orthology, IEA based on CDK1 (Hsa), CDK2 (Hsa) | implicated via orthology, IEA based on CDK1 (Hsa)
- CDC55 (protein phosphatase 2A regulatory subunit CDC55): implicated via orthology, IEA based on PPP2R2B (Hsa)
- CIN8 (kinesin motor protein CIN8): implicated, ISS based on KIF11 (Hsa) PMID:28510357
- CKA1 (casein kinase 2 catalytic subunit CKA1): marker via orthology, IEA based on CSNK2A1 (Hsa)
- CKA2 (casein kinase 2 catalytic subunit CKA2): marker via orthology, IEA based on CSNK2A1 (Hsa)
- CKS1 (cyclin-dependent protein kinase regulatory subunit CKS1): implicated, ISS based on CKS1B (Hsa) PMID:27558135
- CLA4 (serine/threonine protein kinase CLA4): marker via orthology, IEA based on PAK1 (Hsa)
- CLB1 (B-type cyclin CLB1): implicated via orthology, IEA based on CCNB1 (Hsa) | marker via orthology, IEA based on CCNB1 (Hsa)
- CLB2 (B-type cyclin CLB2): implicated via orthology, IEA based on CCNB1 (Hsa) | marker via orthology, IEA based on CCNB1 (Hsa)
- CLB3 (B-type cyclin CLB3): marker via orthology, IEA based on CCNB1 (Hsa) | implicated via orthology, IEA based on CCNB1 (Hsa)
- CLB4 (B-type cyclin CLB4): marker via orthology, IEA based on CCNB1 (Hsa) | implicated via orthology, IEA based on CCNB1 (Hsa)
- CLB5 (B-type cyclin CLB5): implicated via orthology, IEA based on CCNB1 (Hsa) | marker via orthology, IEA based on CCNB1 (Hsa)
- CLB6 (B-type cyclin CLB6): implicated via orthology, IEA based on CCNB1 (Hsa) | marker via orthology, IEA based on CCNB1 (Hsa)
- CSE1 (importin-alpha export receptor): implicated, ISS based on CSE1L (Hsa) PMID:25791533
- CTH1 (putative mRNA-binding protein CTH1): marker via orthology, IEA based on ZFP36 (Hsa)
- CTK1 (cyclin-dependent serine/threonine protein kinase CTK1): marker via orthology, IEA based on CDK13 (Hsa)
- CTS2 (putative chitinase): marker via orthology, IEA based on CHI3L1 (Hsa)
- CYC8 (transcription regulator CYC8): marker via orthology, IEA based on KDM6A (Hsa)
- CYS4 (cystathionine beta-synthase CYS4): implicated, IMP PMID:35743210; ISS based on CBS (Hsa) PMID:35743210
- DPM1 (dolichyl-phosphate beta-D-mannosyltransferase): implicated, ISS based on DPM1 (Hsa) PMID:30637701
- DPP1 (bifunctional diacylglycerol diphosphate phosphatase/phosphatidate phosphatase): marker via orthology, IEA based on PLPP4 (Hsa)
- DUN1 (serine/threonine protein kinase DUN1): implicated via orthology, IEA based on CHEK2 (Hsa)
- ECM5 (Ecm5p): marker via orthology, IEA based on KDM5A (Hsa)
- ESA1 (NuA4 histone acetyltransferase complex catalytic subunit ESA1): marker via orthology, IEA based on KAT5 (Hsa)
- ESP1 (separase): implicated via orthology, IEA based on Espl1 (Mmu)
- FAA1 (long-chain fatty acid-CoA ligase FAA1): implicated via orthology, IEA based on ACSL3 (Hsa) | marker via orthology, IEA based on ACSL3 (Hsa)
- FAA3 (long-chain fatty acid-CoA ligase FAA3): marker via orthology, IEA based on ACSL3 (Hsa) | implicated via orthology, IEA based on ACSL3 (Hsa)
- FAA4 (long-chain fatty acid-CoA ligase FAA4): marker via orthology, IEA based on ACSL3 (Hsa) | implicated via orthology, IEA based on ACSL3 (Hsa)
- FKH1 (forkhead family transcription factor FKH1): implicated via orthology, IEA based on FOXA1 (Hsa)
- FMS1 (polyamine oxidase): marker via orthology, IEA based on Kdm1a (Rno); IEA based on KDM1A (Hsa)
- FUS3 (mitogen-activated serine/threonine-protein kinase FUS3): marker via orthology, IEA based on MAPK1 (Hsa)
- GCN5 (histone acetyltransferase GCN5): marker via orthology, IEA based on KAT2B (Hsa)
- GCY1 (glycerol 2-dehydrogenase (NADP(+)) GCY1): marker via orthology, IEA based on AKR1A1 (Hsa)
- GIS1 (histone demethylase GIS1): implicated via orthology, IEA based on KDM4B (Hsa); IEA based on KDM4C (Hsa) | marker via orthology, IEA based on KDM4A (Hsa), KDM4B (Hsa)
- GTT2 (glutathione transferase GTT2): implicated via orthology, IEA based on GSTT1 (Hsa)
- HEM12 (uroporphyrinogen decarboxylase HEM12): marker via orthology, IEA based on UROD (Hsa)
- HRQ1 (ATP-dependent 3'-5' DNA helicase): implicated, IMP PMID:36126066; ISS based on RECQL4 (Hsa) PMID:36126066
- IPL1 (aurora kinase): implicated via orthology, IEA based on AURKA (Hsa)
- IZH1 (PAQR-type receptor): implicated via orthology, IEA based on ADIPOR1 (Hsa), ADIPOR2 (Hsa)
- IZH2 (PAQR-type receptor): implicated via orthology, IEA based on ADIPOR1 (Hsa)
- IZH3 (Izh3p): implicated via orthology, IEA based on ADIPOR1 (Hsa), ADIPOR2 (Hsa)
- JHD2 (histone demethylase): implicated via orthology, IEA based on KDM5B (Hsa) | marker via orthology, IEA based on KDM5A (Hsa), KDM5C (Hsa)
- KIN28 (TFIIH complex serine/threonine-protein kinase subunit KIN28): implicated, ISS based on BMPR1B (Hsa) PMID:28542158
- KSS1 (mitogen-activated serine/threonine-protein kinase KSS1): marker via orthology, IEA based on MAPK1 (Hsa)
- LSB1 (Lsb1p): implicated via orthology, IEA based on GRB2 (Hsa)
- MDM35 (Mdm35p): implicated, IMP PMID:25998939; ISS based on TRIAP1 (Hsa) PMID:25998939
- MEC1 (protein kinase MEC1): implicated, IMP PMID:33742106; ISS based on ATR (Hsa) PMID:33742106
- MGT1 (methylated-DNA--protein-cysteine methyltransferase): marker via orthology, IEA based on MGMT (Hsa) | implicated via orthology, IEA based on MGMT (Hsa)
- MIH1 (putative tyrosine protein phosphatase MIH1): marker via orthology, IEA based on CDC25C (Hsa)
- MRE11 (MRX complex nuclease subunit): implicated, IMP PMID:34075539; ISS based on MRE11 (Hsa) PMID:30283497; ISS based on MRE11 (Hsa) PMID:34075539
- MSH2 (mismatch repair ATPase MSH2): implicated, ISS based on MSH2 (Hsa) PMID:26381082 | implicated via orthology, IEA based on MSH2 (Hsa)
- MSH6 (mismatch repair ATPase MSH6): implicated, ISS based on MSH6 (Hsa) PMID:30283497
- MSN5 (karyopherin MSN5): implicated via orthology, IEA based on XPO5 (Hsa)
- NPL3 (mRNA-binding protein NPL3): marker via orthology, IEA based on SRSF5 (Hsa)
- NPP1 (nucleotide diphosphatase/phosphodiesterase NPP1): implicated via orthology, IEA based on ENPP2 (Hsa)
- NPP2 (nucleotide diphosphatase/phosphodiesterase NPP2): implicated via orthology, IEA based on ENPP2 (Hsa)
- NSI1 (Nsi1p): implicated via orthology, IEA based on DMTF1 (Hsa)
- NUF2 (kinetochore-associated Ndc80 complex subunit NUF2): marker via orthology, IEA based on NUF2 (Hsa)
- OGG1 (8-oxoguanine glycosylase OGG1): implicated via orthology, IEA based on OGG1 (Hsa)
- PBS2 (mitogen-activated protein kinase kinase PBS2): marker via orthology, IEA based on MAP2K1 (Hsa), MAP2K2 (Hsa)
- PEP4 (proteinase A): implicated via orthology, IEA based on CTSD (Hsa)
- PGA3 (cytochrome-b5 reductase): implicated via orthology, IEA based on CYB5R3 (Hsa)
- PHB1 (prohibitin subunit PHB1): implicated via orthology, IEA based on PHB1 (Hsa)
- PIN3 (Pin3p): implicated via orthology, IEA based on GRB2 (Hsa)
- PLC1 (phosphatidylinositol phospholipase C): marker via orthology, IEA based on PLCG1 (Hsa)
- PMS1 (ATP-binding mismatch repair protein): marker via orthology, IEA based on PMS2 (Hsa)
- PRP45 (mRNA splicing protein PRP45): implicated via orthology, IEA based on SNW1 (Hsa)
- RAD10 (DNA repair protein RAD10): implicated via orthology, IEA based on ERCC1 (Hsa)
- RAD27 (multifunctional nuclease RAD27): marker via orthology, IEA based on FEN1 (Hsa)
- RAD3 (TFIIH/NER complex ATP-dependent 5'-3' DNA helicase subunit RAD3): implicated via orthology, IEA based on ERCC2 (Hsa)
- RAD50 (MRX complex DNA-binding subunit): implicated, ISS based on RAD50 (Hsa) PMID:30283497
- RAD51 (recombinase RAD51): implicated via orthology, IEA based on RAD51 (Hsa) | marker via orthology, IEA based on RAD51 (Hsa) | implicated, ISS based on RAD51 (Hsa) PMID:30283497
- RAD53 (serine/threonine/tyrosine protein kinase RAD53): implicated, IMP PMID:24815189; ISS based on CHEK2 (Hsa) PMID:15649950; ISS based on CHEK2 (Hsa) PMID:24815189; 1 more
- RAD54 (DNA-dependent ATPase RAD54): implicated via orthology, IEA based on RAD54L (Hsa)
- RAD57 (putative DNA-dependent ATPase RAD57): implicated via orthology, IEA based on XRCC3 (Hsa)
- REB1 (DNA-binding protein REB1): implicated via orthology, IEA based on DMTF1 (Hsa)
- RHO1 (Rho family GTPase RHO1): marker via orthology, IEA based on RHOA (Hsa); IEA based on RHOA (Hsa), RHOB (Hsa), RHOC (Hsa)
- RPH1 (Rph1p): implicated via orthology, IEA based on KDM4B (Hsa); IEA based on KDM4C (Hsa) | marker via orthology, IEA based on KDM4A (Hsa), KDM4B (Hsa)
- SAS2 (histone acetyltransferase): marker via orthology, IEA based on KAT8 (Hsa)
- SAS3 (histone acetyltransferase): implicated via orthology, IEA based on KAT6B (Hsa) | marker via orthology, IEA based on KAT7 (Hsa)
- SBA1 (Hsp90 cochaperone SBA1): marker via orthology, IEA based on PTGES3 (Hsa)
- SCH9 (serine/threonine protein kinase SCH9): implicated via orthology, IEA based on AKT1 (Hsa)
- SEC14 (phosphatidylinositol/phosphatidylcholine transfer protein SEC14): implicated, ISS based on SEC14L1 (Hsa) PMID:29955149
- SET3 (histone-binding protein SET3): marker via orthology, IEA based on SETD5 (Hsa)
- SET4 (Set4p): marker via orthology, IEA based on SETD5 (Hsa)
- SHM1 (glycine hydroxymethyltransferase SHM1): implicated via orthology, IEA based on SHMT1 (Hsa)
- SHM2 (glycine hydroxymethyltransferase SHM2): implicated via orthology, IEA based on SHMT1 (Hsa)
- SKM1 (putative serine/threonine protein kinase SKM1): marker via orthology, IEA based on PAK1 (Hsa)
- SNF1 (AMP-activated serine/threonine-protein kinase catalytic subunit SNF1): implicated via orthology, IEA based on PRKAA1 (Hsa)
- SNF2 (SWI/SNF catalytic subunit SNF2): implicated via orthology, IEA based on Smarca4 (Mmu)
- SNT1 (Snt1p): marker via orthology, IEA based on NCOR2 (Hsa)
- SOD2 (superoxide dismutase SOD2): implicated via orthology, IEA based on SOD2 (Hsa)
- STE20 (mitogen-activated protein kinase kinase kinase kinase STE20): marker via orthology, IEA based on PAK1 (Hsa)
- STE7 (mitogen-activated protein kinase kinase STE7): marker via orthology, IEA based on MAP2K1 (Hsa), MAP2K2 (Hsa)
- STH1 (RSC chromatin remodeling complex ATPase subunit STH1): implicated via orthology, IEA based on Smarca4 (Mmu)
- STP22 (ubiquitin-binding ESCRT-I subunit protein STP22): marker via orthology, IEA based on TSG101 (Hsa) | implicated via orthology, IEA based on TSG101 (Hsa)
- SWT21 (Swt21p): marker via orthology, IEA based on WRAP53 (Hsa)
- TEL1 (DNA-binding protein kinase TEL1): implicated via orthology, IEA based on ATM (Hsa)
- TEP1 (putative phosphatidylinositol-3,4,5-trisphosphate 3-phosphatase): implicated via orthology, IEA based on PTEN (Hsa) | marker via orthology, IEA based on PTEN (Hsa)
- TIS11 (Tis11p): marker via orthology, IEA based on ZFP36 (Hsa)
- TRE2 (putative zinc metalloprotease): marker via orthology, IEA based on TFRC (Hsa)
- TUB3 (alpha-tubulin TUB3): implicated, ISS based on TUBA1B (Hsa) PMID:25860149
- VPS30 (beclin 1): marker via orthology, IEA based on BECN1 (Hsa) | implicated, ISS based on BECN1 (Hsa) PMID:10604474
- VPS70 (putative zinc metalloprotease): marker via orthology, IEA based on TFRC (Hsa)
- YNK1 (nucleoside diphosphate kinase): marker via orthology, IEA based on NME1 (Hsa)
- YPR1 (trifunctional aldehyde reductase/carbonyl reductase (NADPH)/glucose 1-dehydrogenase (NADP(+)) YPR1): marker via orthology, IEA based on AKR1A1 (Hsa)
- YTA7 (chromatin segregase YTA7): implicated, ISS based on ATAD2 (Hsa) PMID:22074782

Further genes annotated to more specific terms (35):
ENO2, GRE3, ERR2, RNR2, PDH1, CTT1, POL2, HNT2, PRE3, HRR25, MLH1, ATG1, YJR096W, ARC35, MRL1, RNR4, TOP2, MET12, RPD3, PKC1, EST2, STE6, ERR3, ADP1, RLI1,
TSC11, PCP1, MET13, POL30, ERR1, CTA1, RAD30, CDC5, CCC2, ENO1
